microRNA set: arginine-tRNA ligase activity (GO:0004814)
Species: Mus musculus
Database: miEAA, GO Annotations indirect mature

microRNAs (2):
mmu-miR-425-5p, mmu-miR-15a-5p
